# MTX2

Organism: Homo sapiens
Source: miEAA, NPInter mature

microRNAs (8):
hsa-miR-499a-3p, hsa-miR-616-3p, hsa-miR-607, hsa-miR-4329, hsa-miR-138-2-3p, hsa-miR-1200, hsa-miR-373-3p, hsa-miR-4324
